# U1 snRNA binding

Organism: Mus musculus
Source: Gene Ontology annotations
Aspect: molecular function
Evidence codes: IBA biological aspect of ancestor; IEA electronic annotation; ISO sequence orthology; ISS sequence or structural similarity

Binding to a U1 small nuclear RNA (U1 snRNA).

Genes annotated directly (7):
- Snrpc (U1 small nuclear ribonucleoprotein C): enables, IEA
- Snrnp70 (small nuclear ribonucleoprotein 70 (U1)): enables, IEA; ISS; IBA; ISO
- Snrpa (small nuclear ribonucleoprotein polypeptide A): enables, ISS; IBA; IEA; ISO
- Isg20 (interferon-stimulated protein): enables, ISS; ISO
- Coil (coilin): enables, IBA
- Snrpb2 (U2 small nuclear ribonucleoprotein B): enables, IBA
- Gemin5 (gem nuclear organelle associated protein 5): enables, ISS; ISO

Identifier: GO:0030619
Parent terms: is a snRNA binding
